# UGA (HMDB00935)

Organism: Homo sapiens
Source: Enrichr library HMDB Metabolites
Set type: enzymes and proteins linked to a metabolite
Resource: http://www.hmdb.ca/downloads

Genes (29):
- UGT2B11 (UDP glucuronosyltransferase family 2 member B11)
- UGT1A9 (UDP glucuronosyltransferase family 1 member A9)
- UGT2B15 (UDP glucuronosyltransferase family 2 member B15)
- UGT1A4 (UDP glucuronosyltransferase family 1 member A4)
- UGT2B17 (UDP glucuronosyltransferase family 2 member B17)
- HAS1 (hyaluronan synthase 1)
- UGT1A8 (UDP glucuronosyltransferase family 1 member A8)
- B3GAT2 (beta-1,3-glucuronyltransferase 2)
- UGT1A5 (UDP glucuronosyltransferase family 1 member A5)
- CSS3
- UGDH (UDP-glucose 6-dehydrogenase)
- UGT1A6 (UDP glucuronosyltransferase family 1 member A6)
- B3GAT1 (beta-1,3-glucuronyltransferase 1)
- HAS3 (hyaluronan synthase 3)
- UGT2A3 (UDP glucuronosyltransferase family 2 member A3)
- UGT1A10 (UDP glucuronosyltransferase family 1 member A10)
- UGT2A1 (UDP glucuronosyltransferase family 2 member A1 complex locus)
- HAS2 (hyaluronan synthase 2)
- CHPF2 (chondroitin polymerizing factor 2)
- UGT1A3 (UDP glucuronosyltransferase family 1 member A3)
- UXS1 (UDP-glucuronate decarboxylase 1)
- UGT1A1 (UDP glucuronosyltransferase family 1 member A1)
- UGT1A7 (UDP glucuronosyltransferase family 1 member A7)
- CHSY1 (chondroitin sulfate synthase 1)
- B3GAT3 (beta-1,3-glucuronyltransferase 3)
- UGT2B4 (UDP glucuronosyltransferase family 2 member B4)
- UGT2B10 (UDP glucuronosyltransferase family 2 member B10)
- UGT2B28 (UDP glucuronosyltransferase family 2 member B28)
- CSS2
